CD4+ Cytotoxic T CL0000934
Homo sapiens, Enrichr library Azimuth Cell Types 2021

Set type: marker genes of a cell type
Resource: https://azimuth.hubmapconsortium.org/

Genes (13):
- CCL5 (C-C motif chemokine ligand 5)
- IL7R (interleukin 7 receptor)
- GZMA (granzyme A)
- CD4 (CD4 molecule)
- CST7 (cystatin F)
- S100A4 (S100 calcium binding protein A4)
- GNLY (granulysin)
- NKG7 (natural killer cell granule protein 7)
- ITGB1 (integrin subunit beta 1)
- GZMH (granzyme H)
- B2M (beta-2-microglobulin)
- FGFBP2 (fibroblast growth factor binding protein 2)
- IL32 (interleukin 32)
